Organism: Homo sapiens
Source: Probes & Drugs

Targets (6):
- PTGS1 (prostaglandin-endoperoxide synthase 1): biochemical pActivity 5.18
- LMNA (lamin A/C): biochemical pActivity 4.45
- DRD3 (dopamine receptor D3): biochemical pActivity 4.68
- SLCO1B3 (solute carrier organic anion transporter family member 1B3): cellular pActivity 5.59
- SLCO1B1 (solute carrier organic anion transporter family member 1B1): cellular pActivity 6.34
- ALDH1A1 (aldehyde dehydrogenase 1 family member A1): biochemical pActivity 4.45

Compound: BETA CAROTENE
